# 3-Hydroxyisobutyric Aciduria

Organism: Mus musculus
Source: PathWhiz, Enrichment Map gene sets
Note: members projected from human orthologs

Genes (28):
- Hibadh (3-hydroxyisobutyrate dehydrogenase)
- Auh (AU RNA binding protein/enoyl-coenzyme A hydratase)
- Acad8 (acyl-Coenzyme A dehydrogenase family, member 8)
- Echs1 (enoyl Coenzyme A hydratase, short chain, 1, mitochondrial)
- Bcat1 (branched chain aminotransferase 1, cytosolic)
- Acaa2 (acetyl-CoA acyltransferase 2)
- Ivd (isovaleryl coenzyme A dehydrogenase)
- Mccc2 (methylcrotonoyl-Coenzyme A carboxylase 2 (beta))
- Hmgcl (3-hydroxy-3-methylglutaryl-Coenzyme A lyase)
- Abat (4-aminobutyrate aminotransferase)
- Hmgcs2 (3-hydroxy-3-methylglutaryl-Coenzyme A synthase 2)
- Dbt (dihydrolipoamide branched chain transacylase E2)
- Oxct1 (3-oxoacid CoA transferase 1)
- Aldh6a1 (aldehyde dehydrogenase family 6, subfamily A1)
- Pcca (propionyl-Coenzyme A carboxylase, alpha polypeptide)
- Aox1 (aldehyde oxidase 1)
- Acads (acyl-Coenzyme A dehydrogenase, short chain)
- Mccc1 (methylcrotonoyl-Coenzyme A carboxylase 1 (alpha))
- Bckdha (branched chain ketoacid dehydrogenase E1, alpha polypeptide)
- Acat1 (acetyl-Coenzyme A acetyltransferase 1)
- Acadsb (acyl-Coenzyme A dehydrogenase, short/branched chain)
- Acadm (acyl-Coenzyme A dehydrogenase, medium chain)
- Hsd17b10 (hydroxysteroid (17-beta) dehydrogenase 10)
- Hibch (3-hydroxyisobutyryl-Coenzyme A hydrolase)
- Aldh2 (aldehyde dehydrogenase 2, mitochondrial)
- Pccb (propionyl Coenzyme A carboxylase, beta polypeptide)
- Bckdhb (branched chain ketoacid dehydrogenase E1, beta polypeptide)
- Dld (dihydrolipoamide dehydrogenase)

Identifier: PW000498
